Organism: Bos taurus
Source: Gene Ontology annotations
Aspect: biological process
Evidence codes: ISS sequence or structural similarity

Genes annotated directly (1):
- GJA1 (gap junction protein alpha 1): involved in, ISS

Further genes annotated to more specific terms (114):
ACTR10, ACTR1B, ADCY10, AP3B1, AP3B2, AP3D1, AP3M1, AP3M2, AP3S1, AP3S2, AQP4, ARHGAP21, ARL8A, ARL8B, ARMCX3, BICD1, BICD2, BICDL1, BICDL2, BLOC1S1, BLOC1S2, BLOC1S3, BLOC1S6, BORCS5, CCDC39,
CCDC40, CEP131, CLIP3, CLN3, DAW1, DCTN2, DLG2, DNAAF11, DNAAF19, DNAAF2, DTNBP1, DYNC1H1, DYNC1I1, DYNC1I2, DYNC2I1, DYNC2I2, DYNC2LI1, DYNLL1, DYNLT2B, FYCO1, G3N118, GRK2, HAP1, HDAC6, HIF1A,
HSBP1, HSPB1, HTT, IFT122, IFT140, IFT25, IFT27, IFT43, IFT46, IFT52, IFT54, IFT56, IFT57, IFT70A, IFT70B, IFT74, IFT81, IFT88, KIF16B, KIF1A, KIF1B, KIF1C, KIF2A, KIF3A, KIF3B,
KIF5A, KIF5B, KIF5C, KIFAP3, KIFBP, LCA5, LCA5L, MAK, MAP1A, MGARP, MREG, NDEL1, NEFL, NETO1, ODAD4, PCM1, RAB1A, RAB21, RAB27B, RHOT1, RHOT2, RPGR, SFPQ, SNAPIN, SPAG17,
SPAST, SPG11, SSX2IP, STAU2, SUN2, TMEM108, TMEM201, TRAK2, TRIM46, TUBA1A, TULP3, VAMP7, WDR19, WDR35

GO term: microtubule-based transport
A microtubule-based process that results in the transport of organelles, other microtubules, or other cellular components. Examples include motor-driven movement along microtubules and movement driven by polymerization or depolymerization of microtubules.
Identifier: GO:0099111
Parent terms: is a transport
Child terms with annotated genes: epithelial cilium movement involved in extracellular fluid movement (9); transport along microtubule (106); microtubule-based protein transport (8)
